Compound: tizanidine
Species: Homo sapiens
Database: DSigDB
Evidence: text mining of abstracts

Genes named with it (2):
- MTR (5-methyltetrahydrofolate-homocysteine methyltransferase): PMID 21322181, 20502134, 21476822, 24289846, 20586738, 23369056
- CYP2C8 (cytochrome P450 family 2 subfamily C member 8): PMID 19789372, 23370523, 19961320, 19961320, 21317414, 22348413
